Organism: Rattus norvegicus
Source: Rat Genome Database disease ontology annotations
Evidence codes: ISO sequence orthology; ISS sequence or structural similarity

Genes annotated directly (1):
- Gpr179 (G protein-coupled receptor 179): ISO from OMIM; ISO from ClinVar PMID:22325361; ISS from MouseDO

Disease: congenital stationary night blindness 1E
A congenital stationary night blindness characterized by autosomal recessive inheritance that has material basis in homozygous or compound heterozygous mutation in the GPR179 gene on chromosome 17q12.
Identifier: DOID:0110869
Synonyms: congenital stationary night blindness 1E autosomal recessive; congenital stationary night blindness, type 1E; CSNB1E; CSNB, complete, autosomal recessive; GPR179-related condition; GPR179-RELATED DISORDERS
Parent terms: is a congenital stationary night blindness; is a autosomal recessive disease
